Disease: Myocardial Infarction
Species: Homo sapiens
Database: Comparative Toxicogenomics Database
Identifier: MESH:D009203

Marker or mechanism genes (84):
- LRP8 (LDL receptor related protein 8): OMIM 608446
- REN (renin): PMID 1668233
- LGALS2 (galectin 2): PMID 15129282
- TM6SF2 (transmembrane 6 superfamily member 2): PMID 24633158
- IFNA2 (interferon alpha 2): PMID 3597002
- F2 (coagulation factor II, thrombin): PMID 10027711, 9292507, 9531249
- F7 (coagulation factor VII): OMIM 608446
- LTA (lymphotoxin alpha): PMID 12426569, 15129282
- CREB1 (cAMP responsive element binding protein 1): PMID 19027736
- LDHA (lactate dehydrogenase A): PMID 3279722
- HP (haptoglobin): PMID 16597321, 17068284, 17207726
- SELL (selectin L): PMID 10070497
- BAK1 (BCL2 antagonist/killer 1): PMID 29122578
- CKB (creatine kinase B): PMID 12359538
- VDAC1 (voltage dependent anion channel 1): PMID 25488258
- ITGB3 (integrin subunit beta 3): PMID 8598867
- PHLDA3 (pleckstrin homology like domain family A member 3): PMID 34351043
- APOE (apolipoprotein E): PMID 10587578
- TNNI3 (troponin I3, cardiac type): PMID 12359538
- GGT1 (gamma-glutamyltransferase 1): PMID 19419996
- P2RY12 (purinergic receptor P2Y12): PMID 19334620
- NRIP1 (nuclear receptor interacting protein 1): PMID 22503866
- DDIT3 (DNA damage inducible transcript 3): PMID 25450231
- MIAT (myocardial infarction associated transcript): PMID 17066261
- MFF (mitochondrial fission factor): PMID 23867156
- PSMA6 (proteasome 20S subunit alpha 6): PMID 16845397
- PLN (phospholamban): PMID 16026515, 16162791
- LGALS3 (galectin 3): PMID 29769800
- BCL2L1 (BCL2 like 1): PMID 20079142
- TGFB1 (transforming growth factor beta 1): PMID 16310260
- MYH7 (myosin heavy chain 7): PMID 11743230
- KLF13 (KLF transcription factor 13): PMID 29122578
- KIF6 (kinesin family member 6): PMID 21943003
- ATM (ATM serine/threonine kinase): PMID 24358288
- IL1B (interleukin 1 beta): PMID 11743230, 15883752, 16310260
- BECN1 (beclin 1): PMID 20079142
- MMP9 (matrix metallopeptidase 9): PMID 16310260, 24358288
- TNF (tumor necrosis factor): PMID 15883752, 16310260
- DAB2IP (DAB2 interacting protein): PMID 20622881
- HMGB1 (high mobility group box 1): PMID 21113057
- BAX (BCL2 associated X, apoptosis regulator): PMID 20079142, 25450231
- TP53 (tumor protein p53): PMID 24358288
- NOS3 (nitric oxide synthase 3): PMID 10510054, 16337503
- HSD11B2 (hydroxysteroid 11-beta dehydrogenase 2): PMID 17587755
- MIA3 (MIA SH3 domain ER export factor 3): PMID 19198609
- GSK3B (glycogen synthase kinase 3 beta): PMID 16716347
- BRAP (BRCA1 associated protein): PMID 19198608
- THBD (thrombomodulin): PMID 10627464, 9843165
- TNFSF4 (TNF superfamily member 4): OMIM 608446
- NR3C2 (nuclear receptor subfamily 3 group C member 2): PMID 16413583, 17587755
- HSPA5 (heat shock protein family A (Hsp70) member 5): PMID 25450231
- F5 (coagulation factor V): PMID 9531249
- PPARGC1A (PPARG coactivator 1 alpha): PMID 22503866
- ICAM1 (intercellular adhesion molecule 1): PMID 10070497
- PDE3A (phosphodiesterase 3A): PMID 19027736
- TIMP2 (TIMP metallopeptidase inhibitor 2): PMID 24358288
- PHACTR1 (phosphatase and actin regulator 1): PMID 19198609, 26098115
- OLR1 (oxidized low density lipoprotein receptor 1): PMID 12646194, 14684693
- MIR145 (microRNA 145): PMID 29956747
- CREM (cAMP responsive element modulator): PMID 19027736
- NPPA (natriuretic peptide A): PMID 11743230, 9527094
- BCL2 (BCL2 apoptosis regulator): PMID 19027736
- PDGFD (platelet derived growth factor D): PMID 41871475
- F13A1 (coagulation factor XIII A chain): PMID 17393027
- NOS2 (nitric oxide synthase 2): PMID 10090345, 11489778
- CKM (creatine kinase, M-type): PMID 12359538, 3279722
- PLAU (plasminogen activator, urokinase): PMID 1908371, 2174952, 2382605, 3068399, 3984876
- CASP3 (caspase 3): PMID 25450231
- IL10 (interleukin 10): PMID 15883752, 16310260
- S100B (S100 calcium binding protein B): PMID 9788975
- SH2B3 (SH2B adaptor protein 3): PMID 19198610
- IL6 (interleukin 6): PMID 15883752, 16310260
- AGT (angiotensinogen): PMID 16413583, 1668233
- ESR1 (estrogen receptor 1): PMID 14600184
- EPO (erythropoietin): PMID 19337937
- ACE (angiotensin I converting enzyme): PMID 1328889, 8131300
- MIR423 (microRNA 423): PMID 24253456
- TNFRSF12A (TNF receptor superfamily member 12A): PMID 20082609
- PAPPA (pappalysin 1): PMID 11586954
- ACTA2 (actin alpha 2, smooth muscle): PMID 24358288
- GCLM (glutamate-cysteine ligase modifier subunit): PMID 12081989, 12975258
- MMP2 (matrix metallopeptidase 2): PMID 16310260, 24358288
- WDR12 (WD repeat domain 12): PMID 19198609, 25915632
- GCLC (glutamate-cysteine ligase catalytic subunit): PMID 12598062

Therapeutic target genes (19):
- ADORA1 (adenosine A1 receptor): PMID 12160945
- ADORA3 (adenosine A3 receptor): PMID 12160945, 20132822
- ATP1A1 (ATPase Na+/K+ transporting subunit alpha 1): PMID 29702141
- CAT (catalase): PMID 21600015
- DGKZ (diacylglycerol kinase zeta): PMID 17071729
- GATA4 (GATA binding protein 4): PMID 20200331
- HSP27: PMID 12160945
- IL1RN (interleukin 1 receptor antagonist): PMID 18474815, 19005744
- KLK1 (kallikrein 1): PMID 12411458
- LINC01588 (long independently transcribed non-coding RNA 1588): PMID 35258167
- MIR125B2 (microRNA 125b-2): PMID 29122578
- MIR30C1 (microRNA 30c-1): PMID 34217758
- MIR761 (microRNA 761): PMID 23867156
- NPPA (natriuretic peptide A): PMID 11743230, 9527094
- PLAT (plasminogen activator, tissue type): PMID 10171637, 10505926, 10645301, 10914357, 11382373
- PLAU (plasminogen activator, urokinase): PMID 1908371, 2174952, 2382605, 3068399, 3984876
- PRKCE (protein kinase C epsilon): PMID 16782078
- SOD1 (superoxide dismutase 1): PMID 21600015
- SOD2 (superoxide dismutase 2): PMID 12160945
